# subcortical band heterotopia

Organism: Caenorhabditis elegans
Source: Alliance of Genome Resources disease annotations
Evidence codes: IEA electronic annotation

A congenital nervous system abnormality characterized by migration of neurons to ectopic locations in the brain where the neurons form areas that appear as band-like clusters of white tissue underneath the gray tissue of the cerebral cortex.

Associated genes (3):
- elp-1 (Echinoderm microtubule-associated protein-like elp-1;HELP domain-containing protein): implicated via orthology, IEA based on EML1 (Hsa), Eml1 (Mmu), Eml1 (Rno)
- F49D11.10 (WD_REPEATS_REGION domain-containing protein): implicated via orthology, IEA based on NAN1 (Sce)
- zyg-8 (Serine/threonine-protein kinase zyg-8): implicated via orthology, IEA based on DCX (Hsa)

Identifier: DOID:0111169
Synonyms: band heterotopia; band heterotopia of brain; BH; bilateral subcortical heterotopia; DC syndrome; double cortex
Parent terms: is a congenital nervous system abnormality
